decreased urine osmolality
Rattus norvegicus, Rat Genome Database, Mammalian Phenotype annotations

reduction in the amount of ions in the urine compared to the normal state

Identifier: MP:0002988
Synonyms: decreased urine osmolarity; reduced urine osmolality
Parent terms: is a abnormal urine osmolality

Genes whose perturbation gives this phenotype (2):
- Tmem67 (transmembrane protein 67): PMID:11095650
- Ugt1a1 (UDP glucuronosyltransferase family 1 member A1): PMID:1127102
